# ZNF503 (zinc finger protein 503)

Organism: Homo sapiens
Source: ChEA3 tissue library, fibroblast
Content: genes co-expressed with the factor in samples of this tissue

Co-expressed genes (300):
ZNF703, KCNJ12, MBD3, SESN2, SMARCD3, EN1, NFIX, MN1, RNF187, ZNF768, CALCB, INO80B, RASD2, DUSP15, RXRA, WIPF1, UBE2M, METRNL, ZNF777, BTBD2, ZNF536, LRP3, TMEM273, HOXC4, ABHD17A,
AMMECR1L, WIZ, TNRC18, LMO4, ANKFN1, PDX1, RPS4XP3, AP000357.4, POU4F1, LBX1, ATG4A, MLLT1, MUC5B, CLGN, BARHL2, FOXC1, HEY1, ZBTB7A, HOXC6, FNBP1, HOXC8, FYN, IRS2, HMX1, HMGB1P8,
TMEM233, TCEAL4, PLA2G5, JDP2, PNPLA2, SLIT3, ZNF358, TRIM8, NFIC, OTUD5, INTS3, RARA, EVL, TAFA5, WASF2, ISLR, IRX5, PPP1R9B, RP11-112J1.1, HOXB9, KIAA0930, PLD4, METRN, ZNF316, JUN,
GOLGA8G, CDX2, TSHZ2, SIRPA, IQSEC1, CDK16, FBRS, ADRA2A, RP11-435I10.4, E2F6P4, HIC1, RADX, RHOXF1P3, CNOT6, SKI, MAZ, DNAJB2, SBF1, CYB5R3, EPN1, AMOT, FNDC1, ZBTB4, CCDC92, MXRA7,
TAF1, ZC3H8, PLPP3, ALG3, ATP6V0C, BAHCC1, NDRG1, NKX2-5, WDTC1, MAN2B2, GPAT3, COX6A1P2, AGPAT3, NUMBL, POLD4, TMEM250, NRN1, CLEC4F, PAQR7, TMEM119, UBXN6, NFATC4, PNMA8B, SBNO2, CTDNEP1,
IRX1, IER5L, RNF40, NLGN2, MAP1S, TOM1, CDC42EP1, ABCA2, ANP32B, NUCB1, MARK4, ZNF865, PPDPF, SPDYC, LRRC32, MMP2, RP6-24A23.6, GAS7, LAMA4, THRA, ATF4, TBX1, ENGASE, NOP53, NSMF,
PARP10, CUEDC1, SRC, TGFB1, ADAMTS2, SCAF1, VASN, TWIST2, VPS26B, HSPG2, RP11-958N24.1, KRTAP19-1, COL3A1, GREM2, COL6A1, A1CF, CTD-2528L19.3, ADGRA2, PACS2, HAPLN2, SLC2A4RG, ITGB5, ADAM12, GDI1, HOXD13,
MIB2, RAB1B, NATD1, BICD2, RAB11FIP3, MXRA8, ZBTB47, VSTM4, PRR14, TPRN, GAS1, CREB3L1, NTN1, SH3PXD2B, TMEM259, GALNT15, PODNL1, TBKBP1, PKD1, FBLN2, RPS2, TSC22D3, MKNK2, RPS6KA2, DADB-110M10.7,
XXBAC-BPG32J3.19, CEBPB, CNOT12, CALM3, ZCCHC24, DIRAS1, TBC1D10B, LOXL1, ZSWIM8, ADAMTS10, CHRNE, PHLDA3, FUT2BP, PAPOLB, C8orf82, SPOP, USF2, IRF2BP1, ABL1, SOX12, FKBP8, COL5A1, NFATC1, RP11-34P1.1, RPS27A,
FBXW5, CSF1, WDR82, TSPAN18, HDAC5, ERF, MAP7D1, JMJD8, SELENON, TNS1, ADAMTSL1, COL6A2, SF3B2, SH3GL1, TENM2, CERCAM, TESK1, PIK3R2, CIC, KDM5C, RTN4, RP11-1212A22.1, HR, ITGA11, ZNF282,
OSBPL5, SPRYD3, HSPB7, DDIT4, RIN3, VEGFA, TLE5, TAF10, CREG1, COL16A1, LRP1, PLEKHM2, RHOXF1, GRINA, MAGEB18, PLXND1, AP2A2, VEGFB, MTSS2, RALBP1, ZBTB7B, DVL1, CTDSP1, PALM, GLIS2,
CABLES2, PRRX2, PIP5K1C, YBX3, FLYWCH1, ZNF598, CEBPD, RUSC1, VPS13D, TWIST1, HOXD4, SAMD1, LAMB2, SORCS2, ITGB2, KHSRP, TBC1D9B, LAMP1, RABL6, AC234582.2, SLC66A2, PDZRN3, LUC7L, FOXO3, ATP8B2
